Organism: Rattus norvegicus
Source: Alliance of Genome Resources disease annotations
Evidence codes: IEA electronic annotation

Associated genes (2):
- Slx4 (SLX4 structure-specific endonuclease subunit): implicated via orthology, IEA based on Slx4 (Mmu)
- Slx1b (SLX1 homolog B, structure-specific endonuclease subunit): implicated via orthology, IEA based on Slx1b (Mmu)

Disease: Fanconi-like syndrome
A syndrome characterized by pancytopenia, immune deficiency and cutaneous malignancies.
Identifier: DOID:0090066
Parent terms: is a pancytopenia; is a primary immunodeficiency disease; is a Delayed Hypersensitivity; is a Skin Neoplasms
